Organism: Homo sapiens
Source: miEAA, miRPathDB GO Cellular component mature

microRNAs (9):
hsa-miR-142-3p, hsa-miR-19a-3p, hsa-miR-3978, hsa-miR-6782-5p, hsa-miR-199a-5p, hsa-miR-4697-3p, hsa-miR-196a-5p, hsa-miR-675-5p, hsa-miR-9-5p

microRNA set: trans-Golgi network
